violence
Homo sapiens, Harmonizome dataset GeneRIF Biological Term Annotations

Set type: biological term
Association: gene-biological term associations from literature-supported statements describing functions of genes
Measurement: association by literature curation

Genes (10):
- BDNF (brain derived neurotrophic factor)
- SLC6A3 (solute carrier family 6 member 3)
- MAOA (monoamine oxidase A)
- SLC6A4 (solute carrier family 6 member 4)
- ANKK1 (ankyrin repeat and kinase domain containing 1)
- APOB (apolipoprotein B)
- DRD2 (dopamine receptor D2)
- EGR1 (early growth response 1)
- APOA1 (apolipoprotein A1)
- COMT (catechol-O-methyltransferase)
